Organism: Gallus gallus
Source: Gene Ontology annotations
Aspect: biological process
Evidence codes: IEA electronic annotation

Genes annotated directly (3):
- VIL1 (villin 1): involved in, IEA
- PDXP (pyridoxal phosphatase): involved in, IEA
- PLEK (pleckstrin): involved in, IEA

Further genes annotated to more specific terms (4):
- CARMIL1 (capping protein regulator and myosin 1 linker 1)
- CRACD (capping protein inhibiting regulator of actin dynamics)
- ACTN2 (actinin alpha 2)
- RLTPR (RGD motif, leucine rich repeats, tropomodulin domain and proline-rich containing)

GO term: positive regulation of actin filament depolymerization
Any process that activates or increases the frequency, rate or extent of actin depolymerization.
Identifier: GO:0030836
Synonyms: actin filament destabilization; positive regulation of actin depolymerization; up regulation of actin filament depolymerization; up-regulation of actin filament depolymerization; upregulation of actin filament depolymerization
Parent terms: is a regulation of actin filament depolymerization; is a positive regulation of cytoskeleton organization; is a positive regulation of protein depolymerization; is a positive regulation of supramolecular fiber organization
Regulates: positively regulates actin filament depolymerization
Child terms with annotated genes: actin filament uncapping (2); negative regulation of barbed-end actin filament capping (3)
